Disease: female breast cancer
Species: Xenopus laevis
Database: Alliance of Genome Resources disease annotations
Description: A breast cancer that develops from breast tissue in females.
Identifier: DOID:0050671
Parent terms: is a breast cancer
Child terms with annotated genes: female breast carcinoma (2)
Evidence codes: IEA electronic annotation

Associated genes (11):
- chek2.L (checkpoint kinase 2 L homeolog): implicated via orthology, IEA based on CHEK2 (Hsa)
- ctcf.S (CCCTC-binding factor S homeolog): implicated via orthology, IEA based on CTCF (Hsa)
- ctcf.L (CCCTC-binding factor L homeolog): implicated via orthology, IEA based on CTCF (Hsa)
- fanci.L (FA complementation group I L homeolog): implicated via orthology, IEA based on FANCI (Hsa)
- mast1.L (microtubule associated serine/threonine kinase 1 L homeolog): implicated via orthology, IEA based on MAST1 (Hsa)
- polh.S (polymerase (DNA directed), eta S homeolog): implicated via orthology, IEA based on POLH (Hsa)
- atm.L (ATM serine/threonine kinase L homeolog): implicated via orthology, IEA based on ATM (Hsa)
- rtel1.L (regulator of telomere elongation helicase 1 L homeolog): implicated via orthology, IEA based on RTEL1 (Hsa)
- mast1.S (microtubule associated serine/threonine kinase 1 S homeolog): implicated via orthology, IEA based on MAST1 (Hsa)
- palb2.L (partner and localizer of BRCA2 L homeolog): implicated via orthology, IEA based on PALB2 (Hsa)
- palb2.S (partner and localizer of BRCA2 S homeolog): implicated via orthology, IEA based on PALB2 (Hsa)

Further genes annotated to more specific terms (2):
- fgfr2.L (fibroblast growth factor receptor 2 L homeolog)
- fgfr2.S (fibroblast growth factor receptor 2 S homeolog)
